Organism: Homo sapiens
Source: ChEA3 tissue library, innate immunity
Content: genes co-expressed with the factor in samples of this tissue

Co-expressed genes (300):
CSRNP1, GADD45B, FOSL2, NFKBIA, PIM3, GMEB2, ZFP36, STX11, CEBPD, NDEL1, DUSP1, ELL, ARID5A, KLF9, SNAI1, BCL3, DUSP2, IER2, HES1, PHLDA2, SOCS3, TICAM1, RNF149, PLK3, TIPARP,
HLX, ICAM1, R3HDM4, ZC3H12A, MAP3K8, CCDC9, LCP2, RELA, NFKB2, MAP2K3, REC8, SMIM3, SBNO2, PNRC1, AREG, TRIP10, EHD1, NR4A1, IER3, TGIF1, RBM22, RP11-274B21.3, ANKLE2, MED15, FKRP,
TNIP2, TNFAIP8, FBXL12, SLC25A28, ETS2, MIDN, DYRK3, IER5, STX5, NFKBIB, CDKN1A, SMAD7, GPR132, SPATA2, SIK3, RP11-465B22.3, RABGEF1, CCL3, THAP2, SMCO4, CDK16, ATF3, NR4A2, PPP3CC, EMD,
RASL11A, REXO1, N4BP2L1, TMEM88, RIPK1, CLASRP, ASTL, RASSF5, CCL4, LRG1, TNFAIP3, NFKBIZ, RIPK2, NEURL3, SCN1B, KMO, NANS, SOCS1, LILRB3, NINJ1, PTGES3P1, SLCO3A1, EIF1, CFAP99, OSER1,
UBE2D1, IL10, IL4R, INSIG1, RILPL2, ADORA2A, C2orf76, ACOX3, HES4, EPOP, MAMLD1, PTPN2, IL15, TJP2, SERPINB1, YRDC, YBX3, CCNL1, ARL5B, MRPS24, BCL2A1, PLAUR, RNF19B, TRMT44, PML,
SDC4, PHF11, TJAP1, G0S2, CYRIA, GARIN4, OGFR, IL1RN, TNIP1, SLCO4A1, TRIM25, KLF4, LRRFIP2, NECTIN2, ZC3H3, WI2-1896O14.1, TRAF1, JOSD1, ADA, MAFK, MOB2, GTF2B, AFG2B, MGAM, MMP19,
C18ORF21, YJU2, NAPA, WBP4, GPR183, TNFSF9, PNP, PFKFB3, ZNF277, NOD2, IL15RA, TRADD, COQ10B, ZNF276, ICAM4, STAT5A, SAP30BP, ELK1, RELB, SHFL, FOSL1, HPN, XIRP1, CHMP1B, TAMALIN,
DPH1, CCL3L3, CASP4, CASP1, SLAMF1, ZNF335, VPS9D1, SOD2, TRIM26, RGS2, ZNF513, CHST7, AMPD3, DNAJB6, ACTN2, NR4A3, BTBD19, FPGS, ARAF, STAT4, ELL2, TNF, CDKN2B, RHCG, PTPN1,
UBE2S, CHMP4B, GGN, RP11-456P18.2, PDE4B, ZNF598, SPHK1, PPP1R15B, RNF31, POMZP3, CTNNBL1, PLAGL2, RHBDF2, ZFYVE28, ZGPAT, MB21D2, TSLP, PGS1, PTGS2, PRDM8, SCO2, TMEM217, RP11-574K11.31, FOSB, IKBKG,
RND1, CLK3, HGS, BANP, TRIM11, IDUA, OTUD1, LITAF, ABTB2, DCP1A, TRAF3IP2, MAD2L1BP, ATG4D, PRPF3, CMAHP, PDSS1, ATXN7L2, UPP1, PTGER2, RBBP8, NAMPT, PIM1, SPSB1, ZNF787, BAG1,
CDC42EP2, MEFV, AC013461.1, NR1H2, TNFRSF1B, MAFF, SQOR, ARMC5, HAS1, CDCA4, TNIP3, GBP2, CTDP1, TMEM185B, ATF7IP2, CCL4L2, RUNX1, CLCF1, SLC9A8, PPP2R2D, C11orf91, WTAP, PTX3, CFLAR, JARID2,
KRT8P42, SELENOK, BTG1, SERPINB2, ETV3L, PER1, FOS, BCL7B, FFAR3, PTGIR, MAD2L2, PDGFB, XBP1, AP5Z1, LACTB, CWC25, SAV1, NIPAL4, CDK9, OTUD5, CCDC174, ADRB2, BCL6, NFKBIE, COXFA4L3

Transcription factor: JUNB (JunB proto-oncogene, AP-1 transcription factor subunit)
